Organism: Homo sapiens
Source: miEAA, miRTarBase mature

microRNAs (54):
hsa-miR-218-2-3p hsa-miR-19a-3p hsa-miR-548x-5p hsa-miR-15b-3p hsa-miR-192-5p hsa-miR-5092 hsa-miR-548g-5p hsa-miR-27a-3p hsa-miR-19b-3p hsa-miR-215-5p hsa-miR-301a-3p hsa-miR-6768-3p hsa-miR-2113 hsa-miR-4753-5p hsa-miR-548g-3p hsa-miR-548av-3p hsa-miR-301b-3p hsa-miR-27b-3p hsa-miR-130a-3p hsa-miR-3681-3p hsa-miR-548t-5p hsa-miR-4475 hsa-miR-128-3p hsa-miR-758-5p hsa-miR-365a-5p
hsa-miR-1277-5p hsa-miR-1183 hsa-miR-33a-3p hsa-miR-544a hsa-miR-548f-5p hsa-miR-1468-3p hsa-miR-144-3p hsa-miR-548az-5p hsa-miR-548n hsa-miR-454-3p hsa-miR-409-3p hsa-miR-584-5p hsa-miR-548aw hsa-miR-4295 hsa-miR-3666 hsa-miR-567 hsa-miR-218-5p hsa-miR-130b-3p hsa-miR-6777-3p hsa-miR-365b-5p hsa-miR-6738-3p hsa-miR-3976 hsa-miR-6073 hsa-miR-216a-3p hsa-miR-375-3p
hsa-miR-142-3p hsa-miR-4671-3p hsa-miR-4734 hsa-miR-548aj-5p

microRNA set: ELL2
